vacuole-isolation membrane contact site (GO:0120095)
Homo sapiens, miEAA, GO Annotations indirect mature

microRNAs (12):
hsa-miR-106b-5p, hsa-miR-142-3p, hsa-miR-17-5p, hsa-miR-188-3p, hsa-miR-196a-5p, hsa-miR-19a-3p, hsa-miR-19b-3p, hsa-miR-20a-5p, hsa-miR-20b-5p, hsa-miR-519d-3p, hsa-miR-92a-3p, hsa-miR-93-5p
